Organism: Homo sapiens
Source: ChEA3 tissue library, heart
Content: genes co-expressed with the factor in samples of this tissue

Co-expressed genes (300):
CRABP2, PLPPR3, CERS1, TGIF2, DKKL1, LPAR2, GPC2, CDH3, DHRS13, MDK, HAPLN4, CENPVL1, RP11-141O19.1, TCF3, TMEFF1, TEDC2, CAMSAP3, EPHB3, PAFAH1B3, BEX2, TSTD1, GYG2, PGAM1, MAGEF1, LIG1,
RCOR2, PABPN1, ITM2C, SSC4D, WDR86, ENO1, USH1G, SMARCA4, JPH3, KCNN1, NIPSNAP1, BIK, ZNF74, EHMT2, NELFA, LLGL2, RAB38, TLE6, IGF2BP2, PCDHA11, NAT14, TRAPPC6A, HMGN1, PRXL2B, EFNA3,
FBXO46, KMT5C, LRRC61, MACROH2A2, FGFBP3, LRFN1, REM2, GDF1, CDC42BPG, ELOVL6, RIMS3, PFAS, UBE2C, MYCN, ZNF48, EFNA4, CDCA4, MSI1, DHDH, SMARCB1, CHTF18, LRRC75B, YBX2, GPRIN2, HMGB3,
TRIM28, LSM4, TMEM9, NT5C3B, WDR18, ESPNP, FAM171A2, B4GALNT4, CLDN6, AMH, E2F1, USP11, KIF2C, CBARP, MAGEL2, PCSK4, SMS, TMEM221, GATA5, QPRT, PRMT6, HDAC2, NUP210, MSX2, PKMYT1,
RND2, SPATC1L, MIF, LRRN4, GAPDH, MCM7, FDFT1, PAGR1, RNASEH2A, EMID1, MAGED2, KPNA2, LMNB2, MIR1915HG, PSRC1, CDCA8, GMNN, ARTN, NME4, SPMIP5, RPS6KA1, FGFR3, KDM2B, CNIH2, NINL,
KHSRP, WDR6, BAMBI, CPSF1, LHFPL1, NUDT10, SOX12, RNPS1, LSR, ARHGEF4, RASSF7, BEX1, SAE1, KIRREL2, NTF4, TYMS, GTPBP3, CDC20, TDRP, SV2A, MARCKSL1, EFNA2, TRIM24, SMO, NONO,
SYNGR3, KNDC1, MCM2, SNRPA, PIMREG, KIFC1, OGDHL, PCDHB2, AMHR2, ALOX12B, PTOV1, ARHGAP39, SSRP1, CACHD1, CPS1, DDX11, C16orf96, TSPYL3, SPSB4, BMP2, MEX3A, NLGN3, RNF44, CYTH2, RSPH14,
RPS2, CCNB1, WFIKKN1, FGD1, TOMM34, NUDT11, SMIM45, EPHA8, PSAPL1, SBK1, SC5D, AKR1A1, DACT1, COX6A1, SLC5A6, ZWINT, PLK1, SULT4A1, VANGL2, TEKT2, EIF4EBP1, SLC35F3, SLC26A11, ID4, MYBL2,
RAVER1, SLC26A6, PHF13, VSIG10L, RBM15B, KCNQ2, PAQR6, SLC25A13, KDM1A, HNRNPC, HS3ST5, DNMT3A, NUP62, MATCAP1, TM6SF2, COL26A1, PRR36, GEMIN4, PTH2, ZBBX, LMNB1, MMP15, STMN1, PATZ1, SNRPB,
SPAG5, RP11-554D14.4, SAMD11, TMEM97, SACK1D, FSCN1, RMI2, RTKN, CTPS2, STRA6, HIC2, KHDRBS1, SREBF2, PLCXD1, TPI1, DNAAF2, MKS1, UBE2S, CCDC24, C1QTNF4, FBL, UNG, CENPVL3, ORAI1, ID3,
STK26, CLMB, EFNB3, TTLL4, PHF21B, PAICS, DEAF1, DPF1, JAKMIP2, TIMELESS, SPINT2, NICOL1, BEX3, ZSCAN1, CDCA7, CDCA5, IGSF3, CFDP1, PLD3, PRKCZ, KREMEN2, CCAR2, ATP1B2, AKAP8L, CENPH,
HAUS1, H2AX, LMTK3, ZNRF3, NLE1, POC1A, CHCHD6, ARHGAP45, LIMD2, PCDHA2, PRKCG, ZMYM3, PTTG1, INAVA, CCNB2, CCT2, PNMA8A, PEMT, H1-10, SF3A2, APBA2, GAL3ST3, SACK1H, CYP11A1, ALDH7A1

Transcription factor: PBX4 (PBX homeobox 4)
